# sensitive to acetaldehyde

Organism: Schizosaccharomyces pombe
Source: PomBase single-locus phenotype annotations

A phenotype observed in the vegetative growth phase of the life cycle in which cells show increased sensitivity to acetaldehyde. Cells stop growing (and may die) at a concentration of acetaldehyde that allows wild type cells to grow.

Genes whose perturbation gives this phenotype (6):
- swi10 (DNA repair endonuclease non-catalytic (ERCC1) subunit Swi10): swi10delta (deletion, cell growth assay) PMID:32034465; swi10delta (deletion, cell growth assay) PMID:27687866
- atd1 (aldehyde dehydrogenase): atd1delta (deletion, cell growth assay) PMID:32034465; atd1delta (deletion, cell growth assay) PMID:27687866
- adh1 (alcohol dehydrogenase Adh1): adh1delta (deletion, cell growth assay) PMID:32034465
- rad16 (DNA repair endonuclease XPF): rad16delta (deletion, cell growth assay) PMID:32034465; rad16delta (deletion, cell growth assay) PMID:27687866
- swi1 (replication fork protection complex subunit Swi1): swi1delta (deletion, cell growth assay) PMID:27687866
- rad52 (DNA recombination mediator Rad52 (previously Rad22)): rad52delta (deletion, cell growth assay) PMID:27687866

Identifier: FYPO:0005775
Synonyms: hypersensitive to acetaldehyde; sensitive to acetaldehyde during vegetative growth
Parent terms: is a sensitive to DNA damaging agents
